HDGF
Homo sapiens, miEAA, miRTarBase mature

microRNAs (213):
hsa-miR-7158-5p hsa-miR-342-5p hsa-miR-6845-5p hsa-miR-6516-5p hsa-miR-15a-3p hsa-miR-4640-5p hsa-miR-186-5p hsa-miR-6812-5p hsa-miR-92a-3p hsa-miR-23a-5p hsa-miR-6764-5p hsa-miR-4311 hsa-miR-6809-3p hsa-miR-23b-5p hsa-miR-657 hsa-miR-4786-5p hsa-miR-29b-3p hsa-miR-4433a-3p hsa-miR-4768-3p hsa-miR-6766-5p hsa-miR-500b-3p hsa-miR-497-5p hsa-miR-6838-5p hsa-miR-4264 hsa-miR-141-3p
hsa-miR-4723-3p hsa-miR-6776-5p hsa-miR-6760-5p hsa-miR-6737-5p hsa-miR-6077 hsa-miR-3936 hsa-miR-6811-5p hsa-miR-147a hsa-miR-3689d hsa-miR-3126-5p hsa-miR-6733-5p hsa-miR-3916 hsa-miR-6788-5p hsa-miR-4657 hsa-miR-6778-5p hsa-miR-761 hsa-miR-6501-3p hsa-miR-4488 hsa-miR-4474-3p hsa-miR-3117-5p hsa-miR-6876-5p hsa-miR-299-3p hsa-miR-5693 hsa-miR-6848-5p hsa-miR-4726-5p
hsa-miR-5683 hsa-miR-644a hsa-miR-4433a-5p hsa-miR-3148 hsa-miR-4268 hsa-miR-125b-5p hsa-miR-4768-5p hsa-miR-6794-5p hsa-miR-4300 hsa-miR-6762-5p hsa-miR-4435 hsa-miR-873-5p hsa-miR-29c-3p hsa-miR-6744-5p hsa-miR-3170 hsa-miR-195-5p hsa-miR-1233-5p hsa-miR-4744 hsa-miR-3616-3p hsa-miR-6871-3p hsa-miR-4651 hsa-miR-3663-3p hsa-miR-1231 hsa-miR-6726-5p hsa-miR-5680
hsa-miR-608 hsa-miR-920 hsa-miR-5572 hsa-miR-3184-5p hsa-miR-4476 hsa-miR-4509 hsa-miR-4491 hsa-miR-214-3p hsa-miR-6165 hsa-miR-8080 hsa-miR-6758-5p hsa-miR-222-3p hsa-miR-193b-3p hsa-miR-6887-5p hsa-miR-6823-5p hsa-miR-3125 hsa-miR-654-3p hsa-miR-6861-5p hsa-miR-6804-5p hsa-miR-6756-5p hsa-miR-610 hsa-miR-1972 hsa-miR-424-5p hsa-miR-30c-2-3p hsa-miR-520d-5p
hsa-miR-29a-3p hsa-miR-3976 hsa-miR-501-5p hsa-miR-425-5p hsa-miR-6827-5p hsa-miR-8056 hsa-miR-6840-3p hsa-miR-92a-2-5p hsa-miR-7977 hsa-miR-6736-5p hsa-miR-4701-3p hsa-miR-3689e hsa-miR-6830-3p hsa-miR-2355-5p hsa-miR-6731-5p hsa-miR-3619-5p hsa-miR-3679-3p hsa-miR-4291 hsa-miR-4726-3p hsa-miR-15b-5p hsa-miR-8085 hsa-miR-6081 hsa-miR-524-5p hsa-miR-4732-5p hsa-miR-4668-5p
hsa-miR-3909 hsa-miR-4433b-5p hsa-miR-376b-5p hsa-miR-6739-5p hsa-miR-2278 hsa-miR-6769b-3p hsa-miR-627-3p hsa-miR-1237-5p hsa-miR-7111-3p hsa-miR-6747-5p hsa-miR-6090 hsa-miR-4646-3p hsa-miR-511-5p hsa-miR-3153 hsa-miR-3689b-5p hsa-miR-4716-3p hsa-miR-7161-5p hsa-miR-873-3p hsa-miR-4797-3p hsa-miR-1301-3p hsa-miR-6852-3p hsa-miR-376c-5p hsa-miR-93-5p hsa-miR-3689a-5p hsa-miR-6856-5p
hsa-miR-5681a hsa-miR-3919 hsa-miR-5591-5p hsa-miR-4664-5p hsa-miR-218-5p hsa-miR-3689f hsa-miR-3183 hsa-miR-503-5p hsa-miR-1912-3p hsa-miR-3911 hsa-miR-30c-1-3p hsa-miR-6817-3p hsa-miR-6757-3p hsa-miR-7108-5p hsa-miR-1255a hsa-miR-20b-5p hsa-miR-6855-5p hsa-miR-423-5p hsa-miR-6833-3p hsa-miR-6846-5p hsa-miR-194-3p hsa-miR-4756-3p hsa-miR-5682 hsa-miR-4472 hsa-miR-615-3p
hsa-miR-6134 hsa-miR-6793-5p hsa-miR-92a-1-5p hsa-miR-1324 hsa-miR-190a-3p hsa-miR-8065 hsa-miR-6511b-5p hsa-miR-4283 hsa-miR-4752 hsa-miR-1915-3p hsa-miR-4711-3p hsa-miR-671-3p hsa-miR-16-5p hsa-miR-6814-5p hsa-miR-6873-3p hsa-miR-539-5p hsa-miR-6819-5p hsa-miR-6859-5p hsa-miR-892a hsa-miR-15a-5p hsa-miR-6851-5p hsa-miR-1252-5p hsa-miR-5011-5p hsa-miR-1255b-5p hsa-miR-6815-3p
hsa-miR-6878-5p hsa-miR-1262 hsa-miR-4533 hsa-miR-1183 hsa-miR-30a-5p hsa-miR-4447 hsa-miR-3691-5p hsa-miR-7110-3p hsa-miR-1295b-5p hsa-miR-3202 hsa-miR-4697-5p hsa-miR-7847-3p hsa-miR-6832-5p
